Organism: Homo sapiens
Source: Enrichr library ProteomicsDB 2020
Set type: proteins with high abundance in a cell line or tissue by mass spectrometry
Resource: https://www.proteomicsdb.org/

Genes (624):
FDPS, GAB1, PDXDC1, MAGI3, POLI, MUC13, BSCL2, ALDOA, ACP3, ALDOC, ZNF511, ARHGAP32, KDM6A, PTPRE, PKIB, TMCC1, HEPH, EXOC6, MPZL1, VIL1, UQCRC1, MAOB, SHROOM2, ZNF703, GALE,
CMTM4, LENG9, ECHS1, PLEK2, SLC25A36, ANXA13, SHMT2, PMM1, NDUFA8, HEXB, SEMA4B, CKMT1B, ZFAND2B, ACBD5, GCLC, SIRT7, LPIN2, PFKFB3, AKTIP, LONP2, CLSTN1, MAPK3, FAM177A1, TSPAN6, PARS2,
MMAB, SLC37A4, RPL36, CTNNB1, SQLE, UBR3, SAR1B, MPP7, ADI1, PEDS1, BCAS1, LIAS, ARHGAP8, OSBPL5, PTPRK, TSPAN1, GRAMD4, CDC50B, YY1AP1, SHMT1, ARID5B, ATP5PO, PANK1, ANKRD22, ALG9,
TYW1, EPHA1, SHROOM3, NAAA, RPS6KA1, WASL, SULT1A3, CYB561D2, ACOT11, ANKRD54, PHF21A, SPPL2B, SH3RF1, ATP1A1, MSMO1, ABCD4, HNF4A, NDUFS7, CDC42EP4, TPRG1L, JMJD7, NHERF1, CBFA2T2, RBKS, COBL,
RHPN2, GNA11, TSLIG3C, ELF3, IGFBP2, NUDT9, CLIC3, ADAM9, MICALL2, RPL29, PDE4DIP, KLF5, GOLIM4, SNX13, ARHGAP26, ACSF2, CTNNA1, EFNB2, SMYD2, ARHGAP18, ATP5ME, REPIN1, GFPT1, ZBTB7B, FABP1,
NCOA6, SDF4, NGEF, PARP4, PDPK1, HMGCS2, AKR1B10, RBM47, LSR, ANKS4B, RNF5, ACP6, MPLKIP, SHROOM1, NECAP1, MVP, ATP5F1D, USP3, CCDC33, FAT1, SULT1A1, CHMP4C, FXYD3, CADPS, ALDH1A1,
CES2, SH3D19, SULT2B1, LAD1, DDAH1, CKB, KLC4, VGLL4, FOXP1, SLC12A2, PEX6, TSPAN15, EPB41L2, SLC26A6, EPHB2, UGT1A6, PPP1R13B, DHRS3, CSPP1, GALNT4, C1orf116, KBTBD11, LYST, ESRRA, MLX,
KDM4A, RILP, CDK8, PHYH, GBA2, GDPD3, GLCE, MIER3, PBLD, TPD52, PRR15, TMEM223, FBXW9, FCGRT, TRIM2, RNF10, DGAT1, MT-ND6, FEZ2, AGAP1, STARD13, TRIM3, TUFT1, EPHX2, PCBD1,
PDYN, FHIP1B, BCL2L15, DLG1, JPH1, ECH1, CEP76, EXPH5, GSTT1, PLEKHA6, UPF3A, MLEC, REST, MICAL3, PUS7L, LLGL2, AGPAT2, NAPRT, ICA1, AMACR, MVD, CAMSAP3, GSKIP, NABP2, ME1,
PCSK9, PLBD1, RMDN2, EPS8L1, CAPN5, MYH14, ATP5PF, GSTK1, LPCAT3, CTNNBIP1, ALAS1, MLXIP, IDH1, RPL22L1, EBP, ARHGEF35, EBAG9, EPS8L3, MTMR10, CTNND1, IFNGR1, VMP1, GLB1, EPCAM, SERPINB6,
ARHGEF16, NGRN, GAN, BKGD, STAP2, CHCHD10, LARP6, MARVELD2, STYXL2, POLD3, KRT20, PAFAH2, ARFIP1, HNMT, CLCN3, PLCD3, SIRT6, PRR15L, SERPINB1, GPA33, ERCC6, SACK1H, TRERF1, SNX30, CDH1,
SNX7, BTN2A1, MYO1A, PDSS2, SDC1, TWF1, FERMT1, TXNDC17, CDKN1A, NUDT19, NBEAL1, ST14, OPLAH, UBE3B, FCER1G, CISD1, MCTP2, DHRS11, PYROXD1, SFXN4, TSPAN8, TST, TOM1L1, TMEM102, LRP10,
ATP8B1, AGGF1, LETMD1, P2RX4, NCOA7, WDR45B, NUDT8, C2orf76, CTH, ACSM3, ETHE1, REEP4, PAPSS2, FGD4, CASK, CASP6, PFKFB4, TMCO4, PEBP1, MPST, USH1C, LGALS3, SDCBP2, HSD11B2, TBX3,
EFNB1, TMEM164, DGKQ, IVD, HSD17B11, MPC2, DBI, HADHB, ATF2, TRIM36, ATP1B1, TACC2, MST1R, SIAE, SENP6, ANXA11, MRPL42, SEPSECS, GALNT1, HPGD, ZDHHC20, UGDH, XYLB, DOP1B, PRSS8,
HAAO, AP1M2, DCAF6, GOT1, WDR13, ENOSF1, ACADS, TMEM135, MANSC1, LACTB2, HSD17B12, MED11, COX5B, ABHD11, AGMAT, EPS8L2, CPS1, TRIM14, PNKD, ATP2A2, TRPT1, DDHD2, SCAP, LSS, DEPDC7,
LPIN1, NADK, CASP10, OTUD4, THAP4, TMEM51, TMEM123, ABCC3, MAOA, CEACAM1, MAP3K2, PFKFB2, CPT1A, SLC20A2, PPA2, SNCG, UNC13B, CLDN3, AGR2, MYO15B, PLS1, ACOX1, PHF12, CNNM4, ABHD6,
DENND4C, TTC38, GMDS, BDH1, PLP2, PNMA2, NEK3, GALM, FOXP4, TMT1B, SPHK2, BPHL, RAVER2, AKR1A1, FAAP100, USP54, CAT, DPEP1, HOOK1, FCHO2, HACL2, TRAF7, MRPL16, S100A14, TBC1D12,
TDP2, EIF4EBP2, FARP2, PADI2, TMEM59, ESRP2, SNX14, CDS1, ITGA1, LPCAT4, NDRG1, ANPEP, TMT1A, DOCK6, STBD1, DNAJC25, BLTP3B, MYO7B, MYO5B, KIAA1671, EPC1, CMAS, ITPK1, TMEM120A, MRPL14,
IRF6, OCLN, LPCAT2, COQ5, HECA, NDRG2, CDK16, SPAG9, TRPM4, WIPF2, LTBR, SACK1F, ELAPOR1, DOCK1, FAM117B, GCAT, SPINT1, CMC2, SACK1B, ABHD14B, ASL, NRBF2, FAM162A, CHDH, ACAT2,
DDC, PCDH1, ACY1, TTLL12, PLEKHA7, HKDC1, OTUD7B, ACLY, ERBB3, ADD3, TINAGL1, TPRN, GDA, LGALS3BP, EHHADH, GTF2IRD1, UBE2B, MYO1D, TNRC6C, PDZD8, CYC1, MAP7, OXSM, SLC30A6, COL17A1,
ITSN1, TEP1, TMEM128, BARD1, TPMT, ACSL5, POF1B, DDR1, BRI3BP, CNDP2, AKR7A3, ITPKC, TMEM184C, COX4I1, ITGB4, LGALS4, GALNT12, CHCHD1, PIGN, NEBL, EI24, ADAT1, CA9, ZBTB7A, FDX1,
ZDHHC3, SUCLG2, ARHGEF10L, SHPK, CHD9, NDUFS6, ABHD4, BCOR, SRI, HSDL2, SUOX, LIMA1, C8orf82, KHK, SYAP1, ELMO3, ATG16L1, CYP51A1, DLG3, GCC2, TTC21B, CMPK1, DNM2, ENTPD5, SERGEF,
ETFDH, ZNF503, RAB20, TJP3, MTRF1L, FBXO11, HSD17B4, CDH17, KIF1B, CAPN15, SPINT2, PLCD1, SELENBP1, MVK, LCLAT1, PKP3, GOLGA4, METTL1, NEO1, SCIN, HDHD3, ABCB1, SLC44A1, HSD17B2, NR2F6,
RETSAT, EPB41L4B, TCEA3, ITGB8, ALDH2, TCF25, MAP2K2, LRRC1, COXFA4L3, RALGPS2, TMSB10, RUFY3, ZBTB2, KIF16B, AKR7A2, CENPX, EPS8, MAPK13, ENDOG, NDFIP2, AKAP1, NHSL3, CRYL1, PDZD11, BPNT1,
ITPR3, PIK3C2B, AVL9, CA12, ITGB6, STX3, SLC27A2, CYB5A, GLB1L2, RPAP2, RAB3IP, CCDC28A, ACAA1, CGN, MYO5C, ITPKA, PPP1R1B, ALKBH7, RASSF7, PCK1, ARHGEF5, ABL1, ANTXR2, ACSS2

Gene set: Colon HDC-143 PDB:200096 HDC-143 CRC65
